# GPR78

Organism: Homo sapiens
Source: Harmonizome dataset Pathway Commons Protein-Protein Interactions
Set type: interacting protein
Association: protein-protein associations from low-throughput or high-throughput protein-protein interaction data
Measurement: association by data aggregation

G protein-coupled receptor 78. The protein encoded by this gene belongs to the G protein-coupled receptor family, which contain 7 transmembrane domains and transduce extracellular signals through heterotrimeric G proteins. This is an orphan receptor, which displays significant level of constitutive activity. Association analysis shows preliminary evidence for the involvement of this gene in susceptibility to bipolar affective disorder and schizophrenia. Alternatively spliced transcript variants have been found for this gene. [provided by RefSeq, Nov 2011] (NCBI Entrez Gene Database, 27201)

Genes (1):
APP

Link: http://www.ncbi.nlm.nih.gov/gene/27201
